microRNA set: skeletal system morphogenesis (GO:0048705)
Species: Mus musculus
Database: miEAA, GO Annotations indirect mature

microRNAs (116):
mmu-let-7b-5p mmu-let-7c-5p mmu-let-7e-5p mmu-miR-1195 mmu-miR-1197-3p mmu-miR-1199-5p mmu-miR-122-5p mmu-miR-125a-3p mmu-miR-125b-5p mmu-miR-129-5p mmu-miR-133a-3p mmu-miR-136-5p mmu-miR-140-5p mmu-miR-149-5p mmu-miR-15a-5p mmu-miR-15b-5p mmu-miR-16-5p mmu-miR-17-5p mmu-miR-181a-5p mmu-miR-183-5p mmu-miR-185-5p mmu-miR-1896 mmu-miR-1907 mmu-miR-1930-5p mmu-miR-195a-5p
mmu-miR-196a-5p mmu-miR-19a-3p mmu-miR-204-5p mmu-miR-206-3p mmu-miR-211-5p mmu-miR-216b-5p mmu-miR-219a-5p mmu-miR-223-3p mmu-miR-23a-3p mmu-miR-26a-5p mmu-miR-27a-3p mmu-miR-2861 mmu-miR-297a-5p mmu-miR-29a-3p mmu-miR-29b-1-5p mmu-miR-29b-3p mmu-miR-301b-3p mmu-miR-3071-5p mmu-miR-3074-5p mmu-miR-3082-3p mmu-miR-3089-5p mmu-miR-3093-5p mmu-miR-3095-3p mmu-miR-30e-5p mmu-miR-3101-5p
mmu-miR-3102-3p mmu-miR-322-5p mmu-miR-324-3p mmu-miR-329-3p mmu-miR-338-3p mmu-miR-340-5p mmu-miR-344d-3p mmu-miR-344e-3p mmu-miR-3473a mmu-miR-3473c mmu-miR-3473d mmu-miR-34b-5p mmu-miR-34c-5p mmu-miR-3572-3p mmu-miR-362-3p mmu-miR-362-5p mmu-miR-369-3p mmu-miR-374b-5p mmu-miR-377-3p mmu-miR-410-3p mmu-miR-425-5p mmu-miR-448-3p mmu-miR-449a-5p mmu-miR-450b-3p mmu-miR-451a
mmu-miR-455-3p mmu-miR-466d-5p mmu-miR-466f-3p mmu-miR-466i-3p mmu-miR-466i-5p mmu-miR-466k mmu-miR-466l-3p mmu-miR-466l-5p mmu-miR-466q mmu-miR-467f mmu-miR-467g mmu-miR-497a-5p mmu-miR-501-5p mmu-miR-503-5p mmu-miR-509-5p mmu-miR-5101 mmu-miR-511-3p mmu-miR-5135 mmu-miR-541-5p mmu-miR-669c-3p mmu-miR-669e-3p mmu-miR-669h-3p mmu-miR-669i mmu-miR-669j mmu-miR-669k-3p
mmu-miR-674-5p mmu-miR-675-3p mmu-miR-677-5p mmu-miR-691 mmu-miR-692 mmu-miR-693-3p mmu-miR-6951-3p mmu-miR-7013-3p mmu-miR-7078-3p mmu-miR-709 mmu-miR-7116-3p mmu-miR-758-3p mmu-miR-7b-5p mmu-miR-875-3p mmu-miR-882 mmu-miR-9-5p
